Organism: Arabidopsis thaliana
Source: Gene Ontology annotations
Aspect: biological process
Evidence codes: IBA biological aspect of ancestor; IDA direct assay; IEA electronic annotation

Genes annotated directly (2):
- AT3G47630 (translocator assembly/maintenance protein): involved in, IEA; IBA
- CLS: involved in, IDA PMID:15811335; IBA

GO term: cardiolipin biosynthetic process
The chemical reactions and pathways resulting in the formation of cardiolipin, 1,3-bis(3-phosphatidyl)glycerol.
Identifier: GO:0032049
Parent terms: is a phosphatidylglycerol biosynthetic process; is a cardiolipin metabolic process
